Organism: Drosophila melanogaster
Source: Gene Ontology annotations
Aspect: molecular function
Evidence codes: IBA biological aspect of ancestor; ISS sequence or structural similarity

Genes annotated directly (4):
- CG12118 (uncharacterized protein): enables, IBA
- CG42556 (uncharacterized protein): enables, IBA
- CG9410 (uncharacterized protein): enables, ISS
- ppl (pumpless): enables, ISS

Further genes annotated to more specific terms (160):
Abca3 alphaKap4 Apl apolpp Apoltp Arts Atg9 Atox1 ATP8A ATP8B Caf1-180 cal1 Ccs cdm cert CG10300 CG10301 CG10353 CG10920 CG10950 CG11069 CG12926 CG13133 CG13893 CG13926
CG14207 CG1494 CG17683 CG1801 CG1847 CG1902 CG30339 CG30392 CG31213 CG31229 CG3149 CG31636 CG31729 CG32087 CG32407 CG32485 CG32579 CG33298 CG33514 CG33965 CG33966 CG34132 CG42302 CG42816 CG4301
CG43672 CG4461 CG4701 CG4942 CG5742 CG6052 CG6230 CG6299 CG6565 CG6938 CG7409 CG7639 CG8219 CG8908 CG9084 CG9853 CG9981 Ciao1 Cox11 Cox17 Cse1 cv-d dom Dph3 dre4
Eato ebo emb EMC1 EMC10 EMC2A EMC2B EMC3 EMC4 EMC5 EMC6 EMC7 EMC8-9 fh Fs(2)Ket GABPI galla-2 glob1 GramD1B Hira Hsc70-5 Hsp22 Hsp23 Hsp26 Hsp27
Hsp67Ba Hsp67Bc Impbeta11 IPIP Ipo9 IscU Kap-alpha1 Kap-alpha3 Karybeta3 l(2)efl ldd Mms19 msk Mtch Mtp Nasp ND-ACP Nfs1 nmd Npc1a Npc1b Npc2a Ntf-2 Ntf-2r Nubp1
Nubp2 Nubpl Orp8 Osbp OXA1L pal Pen Pex1 Pex6 prel Ranbp16 Ranbp21 rdgB rdgBbeta Scox scramb1 scramb2 slmo Start1 subdued Tango5 Tim10 Tim13 Tim17b Tim23
Tim8 Tim9a Tim9b Tnpo Tnpo-SR vib Vps13 Vps13D wun2 YL-1

GO term: molecular carrier activity
Directly binding to a specific ion or molecule and delivering it either to an acceptor molecule or to a specific location.
Identifier: GO:0140104
Parent terms: is a molecular_function
Child terms with annotated genes: lipid carrier activity (64); oxygen carrier activity (1); metallochaperone activity (15); sulfur carrier activity (1); nucleocytoplasmic carrier activity (24); phosphopantetheine-dependent carrier activity (1); protein carrier activity (54)
